# Hypotension

Organism: Homo sapiens
Source: Comparative Toxicogenomics Database

Therapeutic target genes (10):
- ACE (angiotensin I converting enzyme): PMID 3544871
- AGT (angiotensinogen): PMID 30634441, 3078272, 8527259, 9323291
- AVP (arginine vasopressin): PMID 11171655, 12019395, 17357383, 2485266, 3544871
- CAT (catalase): PMID 15612528
- EDN1 (endothelin 1): PMID 10399635, 1309933
- EDN2 (endothelin 2): PMID 1309933
- EDN3 (endothelin 3): PMID 1309933, 7982458
- GCG (glucagon): PMID 3277781, 8517581
- INS (insulin): PMID 1324617, 48835, 7418494
- REN (renin): PMID 11171655, 3536153, 6251761

Marker or mechanism genes (47):
- ADORA1 (adenosine A1 receptor): PMID 15641640, 18313046
- ADORA2A (adenosine A2a receptor): PMID 15641640, 1592228, 18313046
- ADRA1B (adrenoceptor alpha 1B): PMID 11278430
- ADRA2A (adrenoceptor alpha 2A): PMID 16595736, 18849358
- ALB (albumin): PMID 11229087, 4463119
- APLN (apelin): PMID 30634441
- BDKRB2 (bradykinin receptor B2): PMID 1334354, 16321614
- CNR1 (cannabinoid receptor 1): PMID 9888857
- CRH (corticotropin releasing hormone): PMID 1320258, 6093200
- CTF1 (cardiotrophin 1): PMID 11304496
- DRD1 (dopamine receptor D1): PMID 12946566, 1724532
- DRD2 (dopamine receptor D2): PMID 10626749, 12946566, 1724532, 9917201
- EDN3 (endothelin 3): PMID 1309933, 7982458
- FGF1 (fibroblast growth factor 1): PMID 9233905
- GRIA1 (glutamate ionotropic receptor AMPA type subunit 1): PMID 18639534
- GRIN2B (glutamate ionotropic receptor NMDA type subunit 2B): PMID 18639534
- HRH1 (histamine receptor H1): PMID 2105067
- HTR1B (5-hydroxytryptamine receptor 1B): PMID 9109356
- HTR1D (5-hydroxytryptamine receptor 1D): PMID 9109356
- IFNG (interferon gamma): PMID 3091246
- IL1A (interleukin 1 alpha): PMID 15384034
- IL1B (interleukin 1 beta): PMID 15384034, 1884014
- IL2 (interleukin 2): PMID 8635092
- IL6 (interleukin 6): PMID 15217654, 15384034
- INS (insulin): PMID 1324617, 48835, 7418494
- KNG1 (kininogen 1): PMID 10805402, 1334354, 14744816, 16321614, 18084312
- LTF (lactotransferrin): PMID 14563657
- MAOA (monoamine oxidase A): PMID 11834493
- MAOB (monoamine oxidase B): PMID 11834493
- NISCH (nischarin): PMID 11486246, 22613216
- NPPA (natriuretic peptide A): PMID 2951327, 2961279
- NPPB (natriuretic peptide B): PMID 20339970, 9194512
- OXT (oxytocin/neurophysin I prepropeptide): PMID 11171655
- PDYN (prodynorphin): PMID 1676337, 2536002, 2566129, 6131355
- PLAT (plasminogen activator, tissue type): PMID 1492007
- PLAU (plasminogen activator, urokinase): PMID 10392865
- PNOC (prepronociceptin): PMID 10794074
- POMC (proopiomelanocortin): PMID 1676337, 2536002, 2566129, 2636709
- PRL (prolactin): PMID 6350720, 71628
- REN (renin): PMID 11171655, 3536153, 6251761
- SCNN1G (sodium channel epithelial 1 subunit gamma): PMID 11463765
- SLC9A3 (solute carrier family 9 member A3): PMID 26564064
- SOD1 (superoxide dismutase 1): PMID 9024144
- TAC1 (tachykinin precursor 1): PMID 20138590, 2445440
- TNF (tumor necrosis factor): PMID 10379864, 15384034
- UCN (urocortin): PMID 10213916
- VIP (vasoactive intestinal peptide): PMID 9881641

Identifier: MESH:D007022
